# patterned macular dystrophy 2

Organism: Xenopus tropicalis
Source: Alliance of Genome Resources disease annotations
Evidence codes: IEA electronic annotation

A patterned macular dystrophy characterized by bilateral accumulation of pigmented or yellowish material at the level of the retinal pigment epithelium in lesions that resemble the wings of a butterfly that has material basis in heterozygous mutation in the CTNNA1 gene on chromosome 5q31.

Associated genes (1):
- ctnna1 (catenin alpha 1): implicated via orthology, IEA based on CTNNA1 (Hsa), Ctnna1 (Mmu)

Identifier: DOID:0060864
Synonyms: butterfly-shaped pigmentary macular dystrophy 2; butterfly-shaped pigmentary maculary dystrophy 2; MDPT2
Parent terms: is a patterned macular dystrophy
